microRNA set: ACUGCAU
Species: Rattus norvegicus
Database: miEAA, miRBase Seed family mature

microRNAs (1):
rno-miR-217-5p
